Phenotype: increased B-1 B cell number
Species: Mus musculus
Database: Mouse Genome Informatics, Mammalian Phenotype annotations of single-gene genotypes
Description: greater number of the subset of B cells found predominantly in the peritoneum, pleural cavities, and spleen, and enriched for self-reactivity
Identifier: MP:0004977
Synonyms: increased B1 cell number
Parent terms: is a abnormal B-1 B cell number; is a increased mature B cell number
Child terms with annotated genes: increased B-1a cell number (19); increased B-1b cell number (24)

Genes whose perturbation gives this phenotype (33):
- Ikzf1 (IKAROS family zinc finger 1): Ikzf1<m1Btlr>/Ikzf1<m1Btlr>; Ikzf1<m3Btlr>/Ikzf1<m3Btlr>
- Atm (ataxia telangiectasia mutated): Atm<m5Btlr>/Atm<m5Btlr>
- Pdcd1 (programmed cell death 1): Pdcd1<tm1Hon>/Pdcd1<tm1Hon> PMID:9796923
- Lmbr1l (limb region 1 like): Lmbr1l<m1Btlr>/Lmbr1l<m1Btlr> PMID:31073040
- Nfkb2 (nuclear factor of kappa light polypeptide gene enhancer in B cells 2, p49/p100): Nfkb2<xdr>/Nfkb2<xdr> PMID:12391023; Nfkb2<m3Btlr>/Nfkb2<m3Btlr>; Nfkb2<m5Btlr>/Nfkb2<m5Btlr>
- Igh-J (immunoglobulin heavy chain, joining region): Igh-J<tm1Khyk>/Igh-J<+> PMID:15905534
- Lyn (Lyn proto-oncogene, Src family tyrosine kinase): Lyn<M3Btlr>/Lyn<M3Btlr>; Lyn<M3Btlr>/Lyn<+>
- Rac2 (Rac family small GTPase 2): Rac2<m3Btlr>/Rac2<+>
- Cxcl13 (C-X-C motif chemokine ligand 13): Cxcl13<m1Btlr>/Cxcl13<m1Btlr>
- Siglecg (sialic acid binding Ig-like lectin G): Siglecg<tm1Lnit>/Siglecg<tm1Lnit> PMID:17572677; Siglecg<M1Btlr>/Siglecg<M1Btlr>; Siglecg<m2Btlr>/Siglecg<m2Btlr>; 2 more
- Dicer1 (dicer 1, ribonuclease type III): Dicer1<m1Btlr>/Dicer1<m1Btlr>
- Ptpn6 (protein tyrosine phosphatase, non-receptor type 6): Ptpn6<m3Btlr>/Ptpn6<m3Btlr>; Ptpn6<m3Btlr>/Ptpn6<+>; Ptpn6<m4Btlr>/Ptpn6<m4Btlr>
- Sh2b2 (SH2B adaptor protein 2): Sh2b2<tm1Yeb>/Sh2b2<tm1Yeb> PMID:14993264
- Inpp5d (inositol polyphosphate-5-phosphatase D): Inpp5d<m5Btlr>/Inpp5d<m5Btlr>
- Elmo1 (engulfment and cell motility 1): Elmo1<M1Btlr>/Elmo1<M1Btlr>; Elmo1<M4Btlr>/Elmo1<M4Btlr>
- Pax5 (paired box 5): Pax5<m2Btlr>/Pax5<m2Btlr>
- Dock2 (dedicator of cyto-kinesis 2): Dock2<m11Btlr>/Dock2<m11Btlr>; Dock2<m15Btlr>/Dock2<m15Btlr>
- Card11 (caspase recruitment domain family, member 11): Card11<M5Btlr>/Card11<M5Btlr>; Card11<M5Btlr>/Card11<+>; Card11<em2Welu>/Card11<+> PMID:31784498
- Mir150 (microRNA 150): Mir150<tm1Rsky>/Mir150<tm1Rsky> PMID:17923094
- Ltbr (lymphotoxin B receptor): Ltbr<m4Btlr>/Ltbr<m4Btlr>
- Cd22 (CD22 antigen): Cd22<tm1Msn>/Cd22<tm1Msn> PMID:8864124
- Ptprc (protein tyrosine phosphatase receptor type C): Ptprc<m2Btlr>/Ptprc<m2Btlr>; Ptprc<M6Btlr>/Ptprc<M6Btlr>; Ptprc<m7Btlr>/Ptprc<m7Btlr>; 3 more
- Spi1 (Spi-1 proto-oncogene): Spi1<tm1.3Dgt>/Spi1<tm1.3Dgt> PMID:16311598
- Bach2 (BTB and CNC homology, basic leucine zipper transcription factor 2): Bach2<M1Btlr>/Bach2<M1Btlr>
- Bcl3 (B cell leukemia/lymphoma 3): Bcl3<m1Btlr>/Bcl3<m1Btlr>; Bcl3<m2Btlr>/Bcl3<m2Btlr>
- Fnip1 (folliculin interacting protein 1): Fnip1<m2Btlr>/Fnip1<m2Btlr>
- Ighm (immunoglobulin heavy constant mu): Ighm<tm1Che>/Ighm<tm1Che> PMID:9590224; Ighm<tm3Bgmn>/Ighm<tm3Bgmn> PMID:11717190; Ighm<tm4Bgmn>/Ighm<tm4Bgmn> PMID:11717190
- Irf1 (interferon regulatory factor 1): Irf1<m2Btlr>/Irf1<m2Btlr>
- Klhl6 (kelch-like 6): Klhl6<m4Btlr>/Klhl6<m4Btlr>; Klhl6<M5Btlr>/Klhl6<M5Btlr>
- Fcmr (Fc fragment of IgM receptor): Fcmr<tm1Ohno>/Fcmr<tm1Ohno> PMID:22984178
- Pirb (paired Ig-like receptor B): Pirb<tm1Ttk>/Pirb<tm1Ttk> PMID:12021780
- Cd72 (CD72 antigen): Cd72<tm1Jrp>/Cd72<tm1Jrp> PMID:10549631
- Ccr6 (C-C motif chemokine receptor 6): Ccr6<tm1Lira>/Ccr6<tm1Lira> PMID:17694574

Further genes annotated to more specific terms (23):
- Bank1 (B cell scaffold protein with ankyrin repeats 1)
- Lta (lymphotoxin A)
- Klhl14 (kelch-like 14)
- Ebf1 (early B cell factor 1)
- Itgb2 (integrin beta 2)
- Rorc (RAR-related orphan receptor gamma)
- Rasgrp1 (RAS guanyl releasing protein 1)
- Stk4 (serine/threonine kinase 4)
- Tg (thyroglobulin)
- Samsn1 (SAM domain, SH3 domain and nuclear localization signals, 1)
- Xrcc5 (X-ray repair complementing 5)
- Jak3 (Janus kinase 3)
- Prkdc (protein kinase, DNA activated, catalytic polypeptide)
- Cd6 (CD6 antigen)
- Irf8 (interferon regulatory factor 8)
- Pik3r1 (phosphoinositide-3-kinase regulatory subunit 1)
- Lnx1 (ligand of numb-protein X 1)
- Pik3ap1 (phosphoinositide-3-kinase adaptor protein 1)
- Aldh1l2 (aldehyde dehydrogenase 1 family, member L2)
- Tnip1 (TNFAIP3 interacting protein 1)
- Mirc30
- Avpr1a (arginine vasopressin receptor 1A)
- Pnp (purine-nucleoside phosphorylase)
